Signature: Brain_Hoelzinger05_117genes
Species: Homo sapiens
Database: GeneSigDB
Description: Supplemental Material  2b.  Genes up-regulated during invasion. I/C = average cDNA microarray ratios of invasive cells over tumor core cells.
Tissue: Brain
Study organism: Human
Platform: Custom cDNA Array
Source paper: PMID 15720813, TableS2b1

Genes (82):
ARHGEF7, NEK4, MOBP, C1orf115, AMFR, SHANK2, SPI1, TAGLN3, CNPY2, HBEGF, ETS2, CRYM, BCL2L2, ITPK1, MLLT11, TBX2, CDH13, MADD, CAMK2D, GFAP, RNPC3, FIP1L1, RYR2, PTPRN2, HLA-DQB1,
CYFIP2, PAIP2B, DAP3, KIDINS220, LDB2, TMEM165, AKAP1, SPOCK1, ZIM2, GABRG2, FBN1, NTN4, PLEKHH1, HIPK2, GLG1, PRKCB, AP3M2, KCNK1, RCAN2, GRIA1, SERPINI1, SMARCC2, NPTX1, DKK3, CNTN1,
HLF, EFNB3, CASP7, NELL2, LETM1, GRIN2A, PTGDS, HLA-DMB, ENPP2, RNF207, MAL, GPAM, EHD3, PTPRR, COX6A1, RGS7, MEF2C, CRHBP, CHN1, GPR19, PDE1A, ATP2B1, BEX1, SNCA, MAST3,
ATPAF1, OPCML, R3HDM1, KLK6, FRY, INA, KCNAB2
